Organism: Homo sapiens
Source: Harmonizome dataset GO Biological Process Annotations 2025
Set type: biological process
Association: gene-biological process associations from curated gene annotations
Measurement: association by literature curation

Genes (9):
GOT1L1, MTHFD1, GLS2, GRID2, MTHFD1L, HAAO, GRID1, KYNU, GOLT1A

Gene set: dicarboxylic acid biosynthetic process
The chemical reactions and pathways resulting in the formation of dicarboxylic acids, any organic acid containing two carboxyl (-COOH) groups. (Gene Ontology, GO_0043650)
Link: http://amigo.geneontology.org/amigo/term/GO:0043650
